# positive regulation of cap-independent translational initiation

Organism: Bos taurus
Source: Gene Ontology annotations
Aspect: biological process
Evidence codes: IEA electronic annotation; ISS sequence or structural similarity

Any process that activates or increases the frequency, rate or extent of cap-independent translational initiation.

Genes annotated directly (2):
- YTHDF2 (YTH N6-methyladenosine RNA binding protein F2): involved in, ISS
- METTL3 (methyltransferase 3, N6-adenosine-methyltransferase complex catalytic subunit): involved in, IEA

Identifier: GO:1903679
Synonyms: up regulation of cap-independent translational initiation; up-regulation of cap-independent translational initiation; upregulation of cap-independent translational initiation
Parent terms: is a regulation of cap-independent translational initiation; is a positive regulation of cytoplasmic translational initiation
Regulates: positively regulates cap-independent translational initiation
